TPD52L2 (Homo sapiens): relations recorded in curated interaction databases

TPD52L2 interacts with AARS1 (BioGRID) [PMID 22863883]; AARSD1 (BioGRID) [PMID 22863883]; ABHD5 (IntAct/BioGRID) [PMID 32296183]; ACTR2 (BioGRID) [PMID 22863883]; ACTR3 (BioGRID) [PMID 22863883]; ADORA2B (IntAct/BioGRID) [PMID 21988832]; AHCYL1 (BioGRID) [PMID 22939629]; ANP32A (BioGRID) [PMID 22863883]; APP (IntAct/BioGRID) [PMID 21988832]; ARF6 (BioGRID) [PMID 34079125, 35844135]; ARL5A (BioGRID) [PMID 35844135]; ARPC1A (BioGRID) [PMID 22863883]; ARPC1B (BioGRID) [PMID 22863883]; ARPC2 (BioGRID) [PMID 22863883]; ATG12 (BioGRID) [PMID 34079125]; ATG2A (IntAct) [PMID 31412244]; ATG9A (BioGRID) [PMID 34369648]; B3GAT1 (BioGRID) [PMID 34079125]; BAP1 (BioGRID) [PMID 35446349]; BICD2 (BioGRID) [PMID 28718761]; BTF3L4 (BioGRID) [PMID 22863883]; C15orf40 (BioGRID) [PMID 35831314]; CALR (BioGRID) [PMID 22863883]; CALU (BioGRID) [PMID 22863883]; CDC42 (BioGRID) [PMID 31478661].
TPD52L2 interacts with CDH1 (BioGRID) [PMID 25468996]; CDK7 (BioGRID) [PMID 36042349]; CENPA (BioGRID) [PMID 34079125]; CFTR (IntAct) [PMID 26618866, 36012204]; CLNS1A (BioGRID) [PMID 22939629]; CNOT1 (BioGRID) [PMID 35831314]; COPS5 (IntAct/BioGRID) [PMID 26186194, 28514442, 33961781]; COQ8A (IntAct/BioGRID) [PMID 32296183]; COX8A (BioGRID) [PMID 34079125]; CTH (BioGRID) [PMID 26344197]; CUL5 (BioGRID) [PMID 22863883]; DCAF15 (BioGRID) [PMID 31452512]; DIRAS3 (BioGRID) [PMID 34079125]; DNAJC5 (BioGRID) [PMID 33957083]; DRAP1 (BioGRID) [PMID 22863883]; DYNC1LI2 (BioGRID) [PMID 28718761]; EBAG9 (BioGRID) [PMID 34079125]; ECHS1 (BioGRID) [PMID 26344197]; EFL1 (BioGRID) [PMID 22863883]; EZH2 (BioGRID) [PMID 36517590]; EZR (BioGRID) [PMID 26344197]; FDPS (BioGRID) [PMID 35831314]; FHIP2A (IntAct) [PMID 34882091]; FMR1 (BioGRID) [PMID 24981860]; FXR1 (IntAct/BioGRID) [PMID 24981860].
TPD52L2 interacts with GABPA (IntAct/BioGRID) [PMID 28514442, 33961781]; GABPB1 (IntAct/BioGRID) [PMID 26186194, 28514442, 33961781]; GBF1 (BioGRID) [PMID 31519766]; GLS (BioGRID) [PMID 35831314]; GPC1 (BioGRID) [PMID 27576135]; GRIN3B (BioGRID) [PMID 33961781]; GTF2I (BioGRID) [PMID 35831314]; HDGF (BioGRID) [PMID 35831314]; HOOK3 (BioGRID) [PMID 28718761]; HRAS (IntAct/BioGRID) [PMID 30194290, 30442766]; HSD17B10 (BioGRID) [PMID 26344197]; HSPA1A (BioGRID) [PMID 32687490, 33961781]; HSPA1B (BioGRID) [PMID 32687490, 33961781]; HSPA2 (BioGRID) [PMID 33961781]; HSPA7 (BioGRID) [PMID 32687490, 33961781]; HTRA4 (IntAct/BioGRID) [PMID 31470122]; IKBKE (IntAct) [PMID 17353931]; INPPL1 (IntAct/BioGRID) [PMID 28514442, 33961781]; IPO11 (BioGRID) [PMID 22863883]; KIF23 (BioGRID) [PMID 31586073]; KRAS (IntAct/BioGRID) [PMID 30194290, 30442766, 34079125]; LAMP1 (BioGRID) [PMID 34079125]; LAMP2 (BioGRID) [PMID 34079125]; LAMP3 (BioGRID) [PMID 34079125]; LAMTOR1 (BioGRID) [PMID 34079125].
TPD52L2 interacts with LMAN1 (BioGRID) [PMID 34079125]; MAL2 (BIND/HPRD) [PMID 11549320]; MAP1LC3A (IntAct) [PMID 37219487]; MAP1LC3B (IntAct) [PMID 37219487]; MAP3K5 (BioGRID) [PMID 14761963]; MARCKS (BioGRID) [PMID 34079125]; MAX (BIND) [PMID 12808131]; MED20 (IntAct/BioGRID) [PMID 25281560]; METTL1 (BioGRID) [PMID 22863883, 26344197]; MOV10 (BioGRID) [PMID 22658674]; MRPS2 (IntAct/BioGRID) [PMID 26186194, 28514442, 33961781]; MTR (BioGRID) [PMID 22863883]; MYC (BioGRID) [PMID 35013218]; NCAPD3 (IntAct) [PMID 29028794]; NIF3L1 (BioGRID) [PMID 22863883]; NRAS (IntAct/BioGRID) [PMID 30194290, 30442766, 35831314]; NXF1 (BioGRID) [PMID 22658674]; OGT (BioGRID) [PMID 26344197]; OSGEP (BioGRID) [PMID 22863883]; P4HB (BioGRID) [PMID 22863883]; PAFAH1B2 (BioGRID) [PMID 26344197]; PANK4 (BioGRID) [PMID 22863883]; PDIA6 (BioGRID) [PMID 22863883]; PFDN2 (BioGRID) [PMID 22863883]; PIP4P1 (BioGRID) [PMID 35271311].
TPD52L2 interacts with PMAIP1 (BioGRID) [PMID 32913203]; PML (BioGRID) [PMID 34795231]; PPM1G (BioGRID) [PMID 26344197]; PPM1H (IntAct/BioGRID) [PMID 27880917]; PPP2R5D (BioGRID) [PMID 22863883]; PPP2R5E (BioGRID) [PMID 22863883]; PRNP (IntAct/BioGRID) [PMID 29791485]; PSMD4 (BioGRID) [PMID 22939629]; PTGES3 (BioGRID) [PMID 26344197]; PTGES3L-AARSD1 (BioGRID) [PMID 22863883]; RAB11A (BioGRID) [PMID 34079125, 37232246]; RAB25 (BioGRID) [PMID 37232246]; RAB2A (BioGRID) [PMID 34079125]; RAB35 (BioGRID) [PMID 34079125]; RAB3B (BioGRID) [PMID 34079125]; RAB4A (BioGRID) [PMID 34079125, 37232246]; RAB5A (BioGRID) [PMID 34079125]; RAB5C (BioGRID) [PMID 34079125]; RAB9A (BioGRID) [PMID 34079125]; RANGAP1 (BioGRID) [PMID 22863883]; RHOB (BioGRID) [PMID 34079125]; RHOG (BioGRID) [PMID 31871319]; RPA2 (BioGRID) [PMID 22863883]; SAE1 (BioGRID) [PMID 22863883]; SAR1B (BioGRID) [PMID 35271311].
TPD52L2 interacts with SDCCAG8 (BioGRID) [PMID 24981860]; SEC31A (BioGRID) [PMID 26344197]; SETD1A (BioGRID) [PMID 31076518]; SH3GLB1 (IntAct/BioGRID) [PMID 22863883, 25416956, 32296183]; SNCA (BioGRID) [PMID 36634849]; SQSTM1 (IntAct) [PMID 37219487]; STAU1 (BioGRID) [PMID 36232890]; STX7 (BioGRID) [PMID 34079125]; STXBP2 (BioGRID) [PMID 35831314]; TAF1 (BIND) [PMID 12808131]; TAF6 (BioGRID) [PMID 35831314]; TARS1 (BioGRID) [PMID 26344197]; TEX101 (IntAct/BioGRID) [PMID 30097533]; TGOLN2 (IntAct/BioGRID) [PMID 29568061]; THG1L (BioGRID) [PMID 22863883]; TIPARP (BioGRID) [PMID 35439318]; TP53RK (BioGRID) [PMID 22863883]; TPD52 (BIND/IntAct/BioGRID/HPRD) [PMID 9484778, 22863883, 28514442, 33961781]; TPD52L1 (BIND/IntAct/BioGRID/HPRD) [PMID 9484778, 28514442, 33961781]; TPD52L3 (IntAct/BioGRID/HPRD) [PMID 16631610, 33961781]; TPRKB (BioGRID) [PMID 22863883]; TRIM25 (BioGRID) [PMID 26344197, 29117863]; TRIM26 (BioGRID) [PMID 33869196]; TRIM67 (BioGRID) [PMID 36215168]; TXNRD1 (BioGRID) [PMID 22939629].
TPD52L2 interacts with UBQLN2 (BioGRID) [PMID 22863883, 30442662]; VAV2 (BioGRID) [PMID 26344197]; VCP (BioGRID) [PMID 23443559, 35562734]; WDFY1 (BioGRID) [PMID 26344197]; YWHAQ (BioGRID) [PMID 23444366]; ZDHHC5 (IntAct) [PMID 31402609]; ZFPL1 (BioGRID) [PMID 34079125]; ZNRD2 (BioGRID) [PMID 22939629]; ZRANB1 (BioGRID) [PMID 35944360].